# hereditary progressive mucinous histiocytosis

Organism: Homo sapiens
Source: GenCC gene-disease validity submissions

Genes (1):
- PDGFRB (platelet derived growth factor receptor beta): limited (autosomal dominant, G2P) PMID:33301597

Identifier: MONDO:0007725
